Organism: Synechococcus elongatus PCC 7942
Source: iModulonDB, dataset elprecise300
Method: independent component analysis of an RNA expression compendium
Expression variance explained: 0.58%

Member genes:
- Synpcc7942_0113
- Synpcc7942_0456
- Synpcc7942_0475
- Synpcc7942_0696
- Synpcc7942_0699
- Synpcc7942_0911
- Synpcc7942_0997
- Synpcc7942_1279
- Synpcc7942_1479
- Synpcc7942_1483
- Synpcc7942_1687
- Synpcc7942_1702
- Synpcc7942_1705
- Synpcc7942_1712
- Synpcc7942_1962
- Synpcc7942_2016
- Synpcc7942_2060
- Synpcc7942_2233
- Synpcc7942_2343
- Synpcc7942_2426
- Synpcc7942_2523

iModulon: PSII iModulon
Category: functional
